Organism: Danio rerio
Source: Alliance of Genome Resources disease annotations
Evidence codes: IEA electronic annotation

Associated genes (3):
- clu (clusterin): marker via orthology, IEA based on CLU (Hsa)
- il6 (interleukin 6 (interferon, beta 2)): marker via orthology, IEA based on IL6 (Hsa)
- tnfaip6 (tumor necrosis factor, alpha-induced protein 6): marker via orthology, IEA based on TNFAIP6 (Hsa)

Further genes annotated to more specific terms (70):
- tlr2 (toll-like receptor 2)
- mhc2dgb (major histocompatibility complex class II DGB gene)
- il1fma (interleukin-1 family member A)
- c3a.3 (complement C3a, tandem duplicate 3)
- crp4 (C-reactive protein 4)
- ccl35.1 (chemokine (C-C motif) ligand 35, duplicate 1)
- il4r.1 (interleukin 4 receptor, tandem duplicate 1)
- gstp1.2 (glutathione S-transferase pi 1.2)
- mmp9 (matrix metallopeptidase 9)
- mhc1uba (major histocompatibility complex class I UBA)
- c3a.1 (complement C3a, tandem duplicate 1)
- gstp1.1 (glutathione S-transferase pi 1.1)
- cfb (complement factor B)
- c3b.2 (complement C3b, tandem duplicate 2)
- ccl38.1 (chemokine (C-C motif) ligand 38, duplicate 1)
- mhc2dbb (major histocompatibility complex class II DBB gene)
- irf1b (interferon regulatory factor 1b)
- c3a.2 (complement C3a, tandem duplicate 2)
- tlr4ba (toll-like receptor 4b, duplicate a)
- mhc2dcb (major histocompatibility complex class II DCB gene)
- il17a/f1 (interleukin 17a/f1)
- plg (plasminogen)
- c3a.4 (complement C3a, tandem duplicate 4)
- col1a1a (collagen, type I, alpha 1a)
- mhc2dab (major histocompatibility complex class II DAB gene)
- maml1 (mastermind-like transcriptional coactivator 1)
- cxcl8a (C-X-C motif chemokine ligand 8a)
- icam3 (intercellular adhesion molecule 3)
- muc5d (mucin 5d)
- c3a.6 (complement C3a, tandem duplicate 6)
- fas (Fas cell surface death receptor)
- ptafr (platelet-activating factor receptor)
- ccl38.6 (chemokine (C-C motif) ligand 38, duplicate 6)
- tnca (tenascin Ca)
- crp6 (C-reactive protein 6)
- crp7 (C-reactive protein 7)
- tncb (tenascin Cb)
- muc2.1 (mucin 2.1)
- ccr2 (C-C motif chemokine receptor 2)
- c3b.1 (complement C3b, tandem duplicate 1)
- ccr11.1 (chemokine (C-C motif) receptor 11.1)
- mhc1zja (major histocompatibility complex class I ZJA)
- mhc1zea (major histocompatibility complex class I ZEA)
- col1a1b (collagen, type I, alpha 1b)
- il13 (interleukin 13)
- tnfa (tumor necrosis factor a (TNF superfamily, member 2))
- crp3 (C-reactive protein 3)
- cfbl (complement factor b, like)
- pitx2 (paired-like homeodomain 2)
- bfb (complement component bfb)
- tlr9 (toll-like receptor 9)
- ifng1 (interferon gamma 1)
- mhc1zfa (major histocompatibility complex class I ZFA)
- mhc1uma (major histocompatibility complex class I UMA)
- cxcl8b.3 (C-X-C motif chemokine ligand 8b, tandem duplicate 3)
- apcs (amyloid P component, serum)
- il17a/f3 (interleukin 17a/f3)
- mhc2d8.45b1 (major histocompatibility complex class II d8.45b1)
- mhc1zba (major histocompatibility complex class I ZBA)
- mmp2 (matrix metallopeptidase 2)
- mhc1zda (major histocompatibility complex class I ZDA)
- mmp30 (matrix metallopeptidase 30)
- tnfb (tumor necrosis factor b (TNF superfamily, member 2))
- cxcl8b.1 (C-X-C motif chemokine ligand 8b, tandem duplicate 1)
- mhc1zca (major histocompatibility complex class I ZCA)
- ccl35.2 (chemokine (C-C motif) ligand 35, duplicate 2)
- il10 (interleukin 10)
- pdgfrb (platelet-derived growth factor receptor, beta polypeptide)
- crp5 (c-reactive protein, pentraxin-related 5)
- lck (LCK proto-oncogene, Src family tyrosine kinase)

Disease: conjunctival disease
An eye disease affecting the conjunctiva, which is the mucous membrane surrounding the eye and interior of the eyelids.
Identifier: DOID:4251
Synonyms: conjunctival diseases
Parent terms: is a eye disease
Child terms with annotated genes: ocular pterygium-digital keloid dysplasia syndrome (1); ring dermoid of cornea (1); cicatricial pemphigoid (9); pharyngoconjunctival fever (6); conjunctivochalasis (4); conjunctivitis (54)
